# abnormal RNA polymerase II activity

Organism: Xenopus laevis
Source: Xenbase phenotype annotations

Abnormal RNA polymerase II activity.

Genes whose perturbation gives this phenotype (1):
- nanos1.L (nanos homolog 1 L homeolog): morpholino injection PMID:22399685

Identifier: XPO:0131694
